GO term: radial pattern formation
Species: Mus musculus
Database: Gene Ontology annotations
Description: The regionalization process that results in defined areas around a point in which specific types of cell differentiation will occur.
Identifier: GO:0009956
Parent terms: is a regionalization
Aspect: biological process
Evidence codes: IMP mutant phenotype

Genes annotated directly (1):
- Nr2f2 (nuclear receptor subfamily 2, group F, member 2): acts upstream of or within, IMP (occurs in stomach) PMID:15829524; IMP (occurs in stomach epithelium) PMID:15829524
